Set: Malnutrition
Species: Homo sapiens
Database: Harmonizome dataset HuGE Navigator Gene-Phenotype Associations
Set type: phenotype
Association: gene-phenotype associations by automated GWAS curation
Measurement: genetic association by text-mining

Genes (27):
MTR, SLC30A8, CBS, SIRT1, CDKN2B, PAX6, CAT, SOD2, IGF2BP2, IL6, DRD4, KCNJ11, CDKN2A, AHSG, TCF7L2, HHEX, CDKAL1, MTHFR, CFTR, IL10, GPX1, TNF, DRD2, CYP2C9, APOE,
SLC6A4, CYP2E1
